Organism: Homo sapiens
Source: Probes & Drugs

Targets (4):
- ALDH1A1 (aldehyde dehydrogenase 1 family member A1): biochemical pActivity 4.6
- KDM4E (lysine demethylase 4E): biochemical pActivity 4.4
- MAPT (microtubule associated protein tau): biochemical pActivity 4.85
- RORC (RAR related orphan receptor C): biochemical pActivity 4.7

Compound: PASINIAZID
